negative regulation of endothelial cell chemotaxis to vascular endothelial growth factor (GO:1904858)
Homo sapiens, miEAA, GO Annotations mature

microRNAs (2):
- hsa-miR-16-5p
- hsa-miR-424-5p
